GO Biological Process Annotations 2015
Organism: Homo sapiens
Source: Harmonizome

nerve growth factor processing: FURIN, NGF, PCSK5, PCSK6
  The generation of a mature nerve growth factor (NGF) by proteolysis of a precursor. (Gene Ontology, GO_0032455)
replication fork protection: BLM, BRCA2, TIPIN, ZRANB3
  Any process that prevents the collapse of stalled replication forks. (Gene Ontology, GO_0048478)
mitochondrial protein processing: AFG3L2, IMMP1L, IMMP2L, MIPEP, OMA1, STOML2
  The peptide cleavage of mitochondrial proteins, including cleavage contributing to their import. (Gene Ontology, GO_0034982)
globoside metabolic process: A4GALT, CLN3
  The chemical reactions and pathways involving globosides, globotetraosylceramides, ceramides containing a core structure of GalNAc-beta-(1->3)-Gal-alpha-(1->4)-Glc(I). Globosides are the major neutral glycosphingolipid in normal kidneys and erythrocytes. (Gene Ontology, GO_0001575)
dna replication proofreading: POLD1
  Correction of replication errors by DNA polymerase using a 3'-5' exonuclease activity. (Gene Ontology, GO_0045004)
primary mirna processing: DGCR8, DROSHA, SMAD1, SMAD2, SMAD3, SRRT
  Any process involved in the conversion of a primary microRNA transcript into a pre-microRNA molecule. (Gene Ontology, GO_0031053)
caax-box protein processing: RCE1, USP17L2, ZMPSTE24
  The second process in a series of specific posttranslational modifications to the CAAX box region of CAAX box proteins, in which the last three amino acids of the protein (AAX) are removed by proteolysis. (Gene Ontology, GO_0071586)
snorna processing: DKC1, EXOSC2, EXOSC3, FBL
  Any process involved in the conversion of a primary small nucleolar RNA (snoRNA) transcript into a mature snoRNA. (Gene Ontology, GO_0043144)
rna replication: ATG16L1, ATG16L2, ATG5, ATG7, SMARCB1, SUPT5H
  The cellular metabolic process in which a cell duplicates one or more molecules of RNA. (Gene Ontology, GO_0039703)
operant conditioning: DRD1, PDE8B, TACR1, TACR2
  Learning to anticipate future events on the basis of past experience with the consequences of one's own behavior. (Gene Ontology, GO_0035106)
insulin processing: CPE, ERO1B, PCSK2
  The formation of mature insulin by proteolysis of the precursor preproinsulin. The signal sequence is first cleaved from preproinsulin to form proinsulin; proinsulin is then cleaved to release the C peptide, leaving the A and B chains of mature insulin linked by disulfide bridges. (Gene Ontology, GO_0030070)
platelet morphogenesis: C1GALT1C1
  Generation and organization of a platelet, a non-nucleated disk-shaped cell formed by extrusion from megakaryocytes, found in the blood of all mammals, and mainly involved in blood coagulation. (Gene Ontology, GO_0036344)
sensory processing: BBS4, SHANK1, TTC8
  Any neural process required for an organism to sense and interpret the dimensions of a sensory experience: modality, location, intensity and affect. (Gene Ontology, GO_0050893)
thermoception: ADRA2A, TRPA1, TRPM8, TRPV1
  The series of events required for an organism to receive a temperature stimulus, convert it to a molecular signal, and recognize and characterize the signal. Thermoception in larger animals is mainly done in the skin; mammals have at least two types of sensor, for detecting heat (temperatures above body temperature) and cold (temperatures below body temperature). (Gene Ontology, GO_0050955)
copulation: ABAT, PI3
  The act of sexual union between male and female, involving the transfer of sperm. (Gene Ontology, GO_0007620)
maintenance of protein location in membrane: ANK3
  Any process in which a protein is maintained in a specific location in a membrane, and is prevented from moving elsewhere. (Gene Ontology, GO_0072658)
low-density lipoprotein particle mediated signaling: CD36, CDH13
  A series of molecular signals mediated by the detection of low-density lipoprotein particle. (Gene Ontology, GO_0055096)
c-terminal protein deglutamylation: AGBL1, AGBL4, AGTPBP1
  The removal of a C-terminal, gene-encoded glutamate residue from a protein. (Gene Ontology, GO_0035609)
positive regulation of muscle adaptation: AIF1, MYOG, PPP3CA, TRPC3
  Any process that activates or increases the frequency, rate or extent of muscle adaptation. (Gene Ontology, GO_0014744)
glutaminyl-trna aminoacylation: QARS
  The process of coupling glutamine to glutaminyl-tRNA, catalyzed by glutaminyl-tRNA synthetase. In tRNA aminoacylation, the amino acid is first activated by linkage to AMP and then transferred to either the 2'- or the 3'-hydroxyl group of the 3'- adenosine residue of the tRNA. (Gene Ontology, GO_0006425)
urate catabolic process: URAD
  The chemical reactions and pathways resulting in the breakdown of urate, the anion of uric acid, 2,6,8-trioxypurine. (Gene Ontology, GO_0019628)
regulation of hair follicle cell proliferation: CDC42, FGF10, RUNX1
  Any process that modulates the frequency, rate or extent of hair follicle cell proliferation. (Gene Ontology, GO_0071336)
cloacal septation: BMP4, TP63, WNT11
  The separation of the single opening of the digestive, urinary, and reproductive tracts, the cloaca, into multiple isolated openings during development. (Gene Ontology, GO_0060197)
protein ufmylation: CDK5RAP3, DDRGK1, UBA5, UFC1, UFL1, UFM1
  Covalent attachment of the ubiquitin-like protein UFM1 to another protein. (Gene Ontology, GO_0071569)
growth plate cartilage morphogenesis: MATN1
  The process in which the anatomical structures of cartilage are generated and organized. (Gene Ontology, GO_0003422)
cdp biosynthetic process: CMPK1
  The chemical reactions and pathways resulting in the formation of CDP, cytidine (5'-)diphosphate. (Gene Ontology, GO_0046705)
gmp catabolic process: HPRT1, PRTFDC1
  The chemical reactions and pathways resulting in the breakdown of GMP, guanosine monophosphate. (Gene Ontology, GO_0046038)
positive regulation of hepatocyte proliferation: HPN, MED1, TNFAIP3, XBP1
  Any process that activates or increases the frequency, rate or extent of hepatocyte proliferation. (Gene Ontology, GO_2000347)
t cell extravasation: CCL2
  The migration of a T cell from the blood vessels into the surrounding tissue. (Gene Ontology, GO_0072683)
amp transport: SLC25A17, SLC25A42
  The directed movement of AMP, adenosine monophosphate, into, out of or within a cell, or between cells, by means of some agent such as a transporter or pore. (Gene Ontology, GO_0080121)
